Gene set: response to BMP (GO:0071772)
Species: Drosophila melanogaster
Database: FlyEnrichr library GO Biological Process GeneRIF Predicted zscore
Set type: genes predicted for the term from their co-expression with genes already linked to it

Genes (23):
Ada3, Bub3, Caf1-55, Cbp80, Chro, CtBP, egg, gammaTub23C, Git, gro, HDAC1, HDAC3, Hel25E, hpo, Lam, MRG15, pnut, Prp40, pzg, Su(var)205, tgo, wls, YL-1
